microRNA set: RIOK3
Species: Homo sapiens
Database: miEAA, miRTarBase mature

microRNAs (21):
hsa-let-7a-5p hsa-let-7b-5p hsa-miR-10a-5p hsa-miR-1270 hsa-miR-1343-3p hsa-miR-140-5p hsa-miR-16-5p hsa-miR-29a-3p hsa-miR-29b-3p hsa-miR-29c-3p hsa-miR-3074-5p hsa-miR-3690 hsa-miR-3940-5p hsa-miR-4254 hsa-miR-4507 hsa-miR-4683 hsa-miR-620 hsa-miR-629-5p hsa-miR-6783-3p hsa-miR-6839-3p hsa-miR-7152-5p
